Cilia and flagella associated (CFAP)
Homo sapiens, HGNC gene groups

Identifier: HGNC group 1491

Members (78):
WDR5 COP1 WRNIP1 CFAP69 CFAP299 CCDC39 TNNC2 SPATA4 WBP11 SPAG6 CFAP126 CFAP57 CFAP70 DRC9 CFAP99 CFAP74 DRC2 LRGUK CFAP43 CFAP47 CFAP54 IFT38 GOLGA8A ENKUR ANKRD28
CCDC40 PPIP5K2 AK7 WDR93 CFAP61 LRRC72 CFAP45 CCDC180 CFAP52 ATP2B3 NME7 PPP4R4 CFAP300 ITPR2 DLEC1 CFAP161 CFAP36 FBXL13 PTRH2 UBA1 MMAB CFAP58 PPP1R11 DRC3 CFAP97
CFAP73 DYNC2I1 DRC8 CFAP221 EDF1 CTCF CFAP53 DRC10 RASSF7 CFAP44 CEP104 EFHB DYNC2I2 ANK2 CFAP157 IFT46 CFAP20 CFAP77 DRC7 SPATA17 CFAP100 CFAP65 CDKL5 NPHP3 CFAP206
CFAP298 LRTOMT CFAP46
